# protein refolding

Organism: Candida albicans SC5314
Source: Gene Ontology annotations
Aspect: biological process
Evidence codes: IBA biological aspect of ancestor; IEA electronic annotation

The process carried out by a cell that restores the biological activity of an unfolded or misfolded protein, using helper proteins such as chaperones.

Genes annotated directly (1):
- HSP104 (chaperone ATPase): acts upstream of or within, IEA | involved in, IBA

Genes annotated directly: involved in, IBA (12):
- SSQ1
- YDJ1 (type I HSP40 co-chaperone)
- KAR2 (Hsp70 family ATPase)
- SSZ1 (Ssz1p)
- CAALFM_CR08420WA (uncharacterized protein)
- SSA2 (Hsp70 family chaperone)
- SSB1 (Hsp70 family ATPase)
- HSP78 (chaperone ATPase)
- LHS1 (Hsp70 family chaperone)
- MDJ1 (Mdj1p)
- HSP70 (Hsp70 family chaperone)
- SSC1 (Hsp70 family ATPase)

Identifier: GO:0042026
Parent terms: is a protein folding
